# Quiescent prostate stem, Prostate

Organism: Homo sapiens
Source: singleCellBase
Tissue: Prostate

Markers, PMID 31317052 (1):
- KRT13 (keratin 13)

Papers: Single-cell RNA-Seq analysis identifies a putative epithelial stem cell population in Human primary prostate cells in monolayer and organoid culture conditions
